Organism: Homo sapiens
Source: Orphanet rare diseases and associated genes

Associated genes (7):
- PIGV (phosphatidylinositol glycan anchor biosynthesis class V): disease-causing germline mutation(s), PMID:24129430
- PGAP3 (post-GPI attachment to proteins phospholipase 3): disease-causing germline mutation(s) (loss of function), PMID:24439110
- PIGY (phosphatidylinositol glycan anchor biosynthesis class Y): disease-causing germline mutation(s) (loss of function), PMID:26293662
- PIGO (phosphatidylinositol glycan anchor biosynthesis class O): disease-causing germline mutation(s), PMID:22683086
- PIGW (phosphatidylinositol glycan anchor biosynthesis class W): disease-causing germline mutation(s), PMID:24367057
- PGAP2 (post-GPI attachment to proteins 2): disease-causing germline mutation(s), PMID:23561847 PMID:23561846
- PIGL (phosphatidylinositol glycan anchor biosynthesis class L): disease-causing germline mutation(s), PMID:25706356

Disease: Hyperphosphatasia-intellectual disability syndrome
A rare, congenital disorder of glycosylation-related bone disorder characterized by hypotonia, severe developmental delay, intellectual disability, seizures, increased serum alkaline phosphatase, short distal phalanges with hypoplastic nails, and dysmorphic facial features. In some cases, cleft palate, megacolon, anorectal malformations, and congenital heart defects have been reported.
Identifier: ORPHA:247262
Parent terms: is a Congenital disorder of glycosylation-related bone disorder; is a Dysostosis with brachydactyly with extraskeletal manifestations; is a Multiple congenital anomalies/dysmorphic syndrome-intellectual disability; is a Disorder of glycosphingolipid and glycosylphosphatidylinositol anchor glycosylation; is a Neurometabolic disease; is a Genetic multiple congenital anomalies/dysmorphic syndrome-intellectual disability
